Organism: Homo sapiens
Source: DGIdb

Targets (15):
- AR (androgen receptor): DTC
- ATP1A1 (ATPase Na+/K+ transporting subunit alpha 1): inhibitor; ChEMBL
- ATP1A2 (ATPase Na+/K+ transporting subunit alpha 2): inhibitor; ChEMBL
- ATP1A3 (ATPase Na+/K+ transporting subunit alpha 3): inhibitor; ChEMBL
- ATP1A4 (ATPase Na+/K+ transporting subunit alpha 4): inhibitor; ChEMBL
- ATP1B1 (ATPase Na+/K+ transporting subunit beta 1): inhibitor; ChEMBL
- ATP1B2 (ATPase Na+/K+ transporting subunit beta 2): inhibitor; ChEMBL
- ATP1B3 (ATPase Na+/K+ transporting subunit beta 3): inhibitor; ChEMBL
- FXYD2 (FXYD domain containing ion transport regulator 2): inhibitor; ChEMBL
- GMNN (geminin DNA replication inhibitor): DTC
- IDH1 (isocitrate dehydrogenase (NADP(+)) 1): DTC
- NFE2L2 (NFE2 like bZIP transcription factor 2): DTC
- PAX8 (paired box 8): DTC
- RAPGEF4 (Rap guanine nucleotide exchange factor 4): DTC
- SMAD3 (SMAD family member 3): DTC

Compound: LANATOSIDE C
